# hsa-miR-4326

Organism: Homo sapiens
Source: Harmonizome dataset TargetScan Predicted Nonconserved microRNA Targets
Set type: microRNA
Association: target gene-microRNA associations predicted using nonconserved miRNA seed sequences
Measurement: association by computational motif search

Genes (366):
EPHA3, PRDM2, ARPP21, SVOPL, CCNY, TEX35, TPX2, GABRG1, DOCK8, ADAM28, WDR27, TTC3, EIF2S3, DCHS2, HOXC10, NMUR2, NXT1, CNRIP1, SLC25A53, PLAT, MS4A8, ICE2, SP100, APOB, APMAP,
MPPED2, ZBTB8B, PCNX1, PPM1M, SLC25A44, AMACR, PNPLA4, FAM124B, TNPO1, TCF21, TOP1, PPFIBP1, BBS9, KLF3, MBTPS1, ZNF304, ABI2, CRISP1, MXRA5, PCGF5, FAM149A, RIMKLB, TCHH, STAT2, ZNF790,
FN1, XDH, ADTRP, LAMTOR3, SNTA1, RBM41, SOCS4, ACOX3, AMBRA1, SYVN1, CYB561D2, YARS2, CERKL, HPDL, NHS, FAM135A, FAF2, NBPF11, NPAP1, ISL2, ZNF33A, TARS1, BRCC3, GTF3C4, CNTD1,
SP4, TMEM14B, TMEM14C, SLC6A6, ITPRIPL2, VCPKMT, GEMIN4, IRF4, ARRDC2, SPTLC1, ATP5MF-PTCD1, CEP63, ASB6, DUSP16, CENPP, RUFY2, FAM180B, PTCD1, FSTL1, TMEM203, SALL2, HSPA4, UBQLN4, ARL1, MAPK9,
MYOCD, GAPT, SLC17A9, SLC2A5, NDUFAF5, GON4L, SEM1, CA5B, TIFAB, OLFML3, RAB3B, HMGXB4, ERC1, LTO1, FAM167B, UNC5CL, GDAP2, EIF2B5, LRRN2, TTPAL, TMPRSS5, SHFL, SNX32, ADAMTS18, TMEM231,
RAB39B, SYDE2, HCAR3, TRDMT1, PDIA3, SLC24A3, MPDZ, WIPF2, ST3GAL5, BOD1L1, NEURL1, LRTOMT, GREB1, NKAIN2, CISD2, PMVK, CCSAP, RIC8B, SPATA6L, TET2, PHOSPHO1, CHKB, ERBB2, LAMA4, MTMR2,
SLC30A10, ATP5MF, C16orf89, ZNF185, PRKACG, GCSH, HRCT1, DLL4, GPX1, IRAK2, DNAAF10, ADARB2, SPAG1, KCNB1, NAA40, XIRP1, ELMO2, CCL5, C1GALT1, GPT2, LINC03040, PTCHD4, TYR, ZNF664-RFLNA, STC2,
LHX2, CLEC14A, POFUT2, VHL, MSANTD4, CELSR3, REEP2, LPIN3, ZNF737, RFLNA, HVCN1, SLC25A38, TXNDC15, BMS1, NIPSNAP2, MCAT, SCNN1B, RINL, GSE1, PGAM4, CTSB, CDO1, B3GALT5, METAP1, NPLOC4,
GOSR2, CHRNB3, MYLK4, CUL4B, CDCA5, DHX32, CAMKV, C16orf54, MEGF10, GJB7, NALF1, ZFP36L2, CSRNP2, TWIST1, RHOU, RSPO2, DPP9-AS1, NOTCH1, POLR1G, TNFSF15, EIF4E3, BCL6B, SYNGAP1, MYOG, EML4,
CLRN1, TBC1D16, TK2, VTA1, ELAVL3, DENND4C, ABCA1, ALDH2, YEATS4, PHF12, CELF3, VPS29, ADAMTS14, DENND4A, XIRP2, SAPCD2, TRPC5, ALDH4A1, BCL11A, RNPEPL1, CD209, BBS12, TRIAP1, DCUN1D1, CLSTN2,
LOC643802, SPAG6, UBE3B, FHL1, DGCR2, NFU1, MECOM, POP4, SYNC, ZNF768, ZNF708, NANP, JAML, STARD13, KCNH1, TMEM98, IPO9, INCENP, PADI3, PDCD2, CLPP, SMC1A, NRXN1, BAGE3, GLUD1,
BAGE2, TRIM11, RCBTB1, AGAP1, SLC7A8, POU6F1, GLTP, S1PR3, RASGRP1, TBC1D9B, YIPF6, PDK1, SLC25A15, STIM2, OR2H1, KRT32, SEPTIN4, FCHSD1, RBMX, BTNL9, PRR15L, ALAD, MGAT5B, ERAP1, ZFYVE27,
DEDD, VPS8, PIGZ, DPF3, SMO, CLEC12B, GGCX, HMGXB3, OBI1, TRAPPC12, TBC1D15, CYP2S1, TMEM263, SPAG9, SLC29A2, TMEM183BP, WDTC1, PKP4, SLC25A40, THRAP3, RIPOR2, HERPUD1, EGR2, ENTPD7, CDR2L,
AKIRIN1, TRAF5, DNAJB7, ZNF430, AHCY, ACAP2, SIN3B, ZXDA, TMEM156, DCAF12L2, ST8SIA3, SNPH, GCNT2, SPDYE1, TAB2, SPDYE5, TIMP3, STEAP4, SP140L, SMG7, FOXO4, PGAP4, CD160, SUPT3H, ACTR2,
SCIN, LPAR1, ZNHIT6, SLC9A9, RFXANK, PAG1, C11orf58, MED24, NLRP5, CXCR5, MYH15, MPP7, AMOTL1, CHM, HKDC1, FOXP3

Link: http://www.targetscan.org/cgi-bin/targetscan/vert_70/targetscan.cgi?mirg=hsa-miR-4326
